Relations of Homo sapiens ANAPC1 in MSigDB transcription factor motif sets, through Pathway Commons

ANAPC1 has its expression controlled by MTF1; STAT1; STAT2.